# ZNF211 (zinc finger protein 211)

Organism: Homo sapiens
Source: ChEA3, Enrichr query co-occurrence library
Content: the 300 genes that most often appear with the factor in gene lists submitted for enrichment analysis

Co-occurring genes (299):
EGR1 NCOA3 LRIG1 ZNF419 ZNF83 CTDSP2 BHLHE40 FOS ZNF274 GDF15 COLEC11 SERPINB8 HOOK2 ZNF160 JUN POLR1G BTG2 ZNF134 BTG1 SGK1 KLHL24 FEM1C ATF3 PXDN ZNF227
GADD45B PDPK1 CDKN1A SMIM29 RGS2 IRS2 TXNIP NFKBIA PPP1R15A NEURL1 TSC22D3 SLC38A1 YPEL5 ZNF91 TRIB1 TNFAIP3 RSRP1 JUNB DDIT3 PDE4DIP RELB CELSR1 ZNF329 NAV2 ZNF266
ZNF875 DDIT4 HBP1 ID3 POLR1B AURKB ENC1 IRF7 TGIF1 BIRC3 DUSP12 ZNF224 GADD45A ID2 ATOSA BCL6 VEGFA PRNP ZFP36 PKN1 TPM1 OSER1 MYLIP PMAIP1 ZNF331
CREBRF ADM KLF6 PIGU FGFR1 KDM5B JAG1 VSIG2 MLF2 CITED2 GNPDA1 ZNF776 CXCR4 HECA ARID5B SOX4 ABCC5 CXCL8 TRAF3 PCDHB16 LCOR PLPPR3 ID1 PRKCSH TENT5A
CYFIP2 ZNF256 PHLDA1 ZNF416 ZNF136 HEY1 DUSP5 FANCA TSC22D1 IFI6 STAT1 ATP1B1 ZNF615 ZNF606 PCMTD2 CHD6 MRTFA CADPS2 ZNF586 ZNF551 ZNF550 THBS1 FOSB EFNA2 SSBP2
PIK3R1 MAFF ZNF226 ISG20 HHAT FLNB SLC7A11 GABARAPL1 CLK4 FAM13B KLF4 ST3GAL5 ASNS DRAM1 ZNF302 DUSP10 NR4A2 INSIG1 DNAJB9 TP53INP1 DMTF1 CCNG2 NFE2L3 KLF2 SYNE2
EPRS1 SESN1 RHOB NFIL3 VCAN ZNF45 HERC6 CD44 GBP2 AHSA2P SMAD7 ZNF304 ZNF222 JARID2 HMOX1 NEDD9 MX1 KAT2B IER3 ADD3 ITM2C PFKFB3 HOOK1 MXD4 SLC7A5
ARHGEF3 ETS2 KLF9 ZNF350 IL7R ZSCAN18 TOB1 ZNF671 ZNF345 NR3C1 AHNAK TIPARP SLC2A3 GAB2 DPYSL2 SOCS2 PIK3IP1 GARRE1 CEBPB MELTF DLEC1 YPEL2 PLK2 DDX17 ABCB1
ZEB1 TCF7L2 PARP12 BMAL1 IRF1 H2AC6 ZBTB20 SEC31B ZMAT3 KDM3A PITRM1 TP53INP2 SGK3 CXCL10 N4BP2L2 WNK1 WSB1 ARRDC3 GATD3 BAMBI IFIT1 ZNF548 H2BC5 MT1X ARL4C
RGL1 FOXO1 H2BC21 GEM CYLD PGF TRIO KLF10 TNFRSF21 DDOST ITPR1 PALLD DUSP6 UPP1 ZNF585A ZNF254 CD55 TNIK TGFBR3 SORL1 ATF7IP2 ZNF417 TUFT1 SYTL2 POPDC1
LONP1 ZNF14 ZNF772 ZNF17 CARD8 ZNF415 ZNF117 DDR2 IER5 OPTN BCL2L11 MAFB NBEA MCM2 ABCA1 CREB5 CAPRIN2 ATM DYRK2 SOX9 CBLB SATB1 ZNF337 ZNF264 CFLAR
EFNA1 CCNL2 RIGI ARRDC4 TRIB2 SRCAP GCH1 NFKBIZ CEMIP2 HMGCS1 ZNF480 ZNF320 IL4R ATP2B4 MACF1 PRDM2 IER2 RHOU ZNF692 ZFP36L1 EPAS1 CYP1B1 TSPYL2 EFHC1
